Organism: Homo sapiens
Source: Harmonizome dataset GeneRIF Biological Term Annotations
Set type: biological term
Association: gene-biological term associations from literature-supported statements describing functions of genes
Measurement: association by literature curation

Genes (13):
AGT CLDN11 DRD1 GJA1 ILK KIT OXT OXTR PDE5A PTGER1 PTGER2 PTGER3 TACR2

Gene list: cavernosum
